# negative regulation of appetite by leptin-mediated signaling pathway (GO:0038108)

Organism: Homo sapiens
Source: miEAA, GO Annotations indirect mature

microRNAs (36):
hsa-miR-6837-3p hsa-miR-412-3p hsa-miR-4469 hsa-miR-7113-3p hsa-miR-671-5p hsa-miR-211-5p hsa-miR-140-3p hsa-miR-4778-3p hsa-miR-377-3p hsa-miR-4685-3p hsa-miR-204-5p hsa-miR-4287 hsa-miR-222-3p hsa-miR-6079 hsa-miR-221-3p hsa-miR-6867-3p hsa-miR-7154-5p hsa-miR-382-5p hsa-miR-7856-5p hsa-miR-3124-3p hsa-miR-208a-3p hsa-miR-376c-3p hsa-miR-208b-3p hsa-miR-224-3p hsa-miR-433-3p
hsa-miR-499a-5p hsa-miR-127-5p hsa-miR-432-5p hsa-miR-3658 hsa-miR-6754-3p hsa-miR-4694-3p hsa-miR-522-3p hsa-miR-6828-5p hsa-miR-3692-3p hsa-miR-374c-3p hsa-miR-4639-3p
